increased homologous chromosome pairing at cis-acting homologous chromosome pairing region
Schizosaccharomyces pombe, PomBase single-locus phenotype annotations

A cellular process phenotype in which homologous chromosome pairing during meiosis (synapsis) is increased (i.e. occurs to a greater extent) at a cis-acting homologous chromosome pairing region such as the sme2 locus.

Identifier: FYPO:0003053
Synonyms: increased homologous chromosome pairing at meiosis at cis-acting homologous chromosome pairing region; increased synapsis at cis-acting homologous chromosome pairing region
Parent terms: is a abnormal homologous chromosome pairing at cis-acting homologous chromosome pairing region

Genes whose perturbation gives this phenotype (1):
- mmi1 (YTH family RNA-binding protein Mmi1): mmi1-48 (amino_acid_mutation, Not assayed or wild type, microscopy) PMID:22582262
